Organism: Candida albicans SC5314
Source: Gene Ontology annotations
Aspect: biological process
Evidence codes: IBA biological aspect of ancestor; IDA direct assay; IEA electronic annotation

Genes annotated directly (2):
- CAALFM_C600390WA (putative serine--tRNA ligase): acts upstream of or within, IEA
- SES1 (serine--tRNA ligase): acts upstream of or within, IDA PMID:23969415 | involved in, IBA

GO term: seryl-tRNA aminoacylation
The process of coupling serine to seryl-tRNA, catalyzed by seryl-tRNA synthetase. The seryl-tRNA synthetase is a class-II synthetase. The activated amino acid is transferred to the 3'-OH group of a serine-accetping tRNA.
Identifier: GO:0006434
Parent terms: is a tRNA aminoacylation for protein translation
Child terms with annotated genes: mitochondrial seryl-tRNA aminoacylation (1)
